Organism: Homo sapiens
Source: Harmonizome dataset NURSA Protein Complexes
Set type: protein complex
Association: protein-protein complex associations by identification of protein in complex recovered using IP-MS
Measurement: protein complex by immuno-precipitation followed by mass spectrometry

Genes (60):
HSPA6 B3GLCT CCT2 LRRC1 FHAD1 RPL7 TUBB6 DDX23 TUBA3E RBM39 LUC7L2 TUBB4B CAD NOLC1 RFX3 TUBB2A HSPB1 TUBA1C ENY2 PHF12 PRPF8 PNISR LUC7L3 DCD EEF1A2
HNRNPU UBQLN1 EEF1A1 PM20D2 ADCY3 HSPA8 FIP1L1 WRNIP1 HSPA1B RIN1 RPL11 HSPA2 KCTD1 VIM TUBB RPS4X PRPF19 MYO6 SRRM2 RPLP0 HSPA1L RFX5 HSPA5 PTBP3 TUBA4A
KCTD15 PCBP2 RBM25 ACTB MAD1L1 HSPA1A LMNA ZDBF2 RFXAP RBBP4

Gene set: BL6158 (SFRS18)
